microRNA set: HEMGN
Species: Homo sapiens
Database: miEAA, miRTarBase mature

microRNAs (7):
hsa-miR-1287-3p, hsa-miR-148b-3p, hsa-miR-329-3p, hsa-miR-362-3p, hsa-miR-3941, hsa-miR-603, hsa-miR-8485
